Cell type: Erythroblasts, Prostate
Species: Homo sapiens
Database: singleCellBase
Papers: Identification of a distinct luminal subgroup diagnosing and stratifying early stage prostate cancer by tissue-based single-cell RNA sequencing
Tissue: Prostate

Markers, PMID 33032611 (1):
- HBB (hemoglobin subunit beta)
